Kinase: RPS6KA1 (ribosomal protein S6 kinase A1)
Organism: Homo sapiens
Source: KEA3, PhosD.All library
Content: substrates predicted by PhosD

Predicted substrates (1030):
ABI1, ABI3, ABL1, ACTN1, ACTN2, ACTN4, ADAP1, ADI1, AFDN, AGTPBP1, AHNAK, AHR, AHRR, AJUBA, AKAP13, AKT1, AKT2, AKT3, ALK, ALYREF, AMBRA1, ANK1, ANK2, ANKIB1, ANKRD2,
ANKRD6, AP2A1, AP2B1, APBB1, APBB1IP, APC, AR, ARAP1, ARFGEF1, ARFGEF2, ARHGAP24, ARHGAP9, ARHGDIA, ARHGEF10L, ARHGEF11, ARHGEF15, ARHGEF2, ARHGEF5, ARNT, ARRB1, ARRB2, ASB10, ASB2, ASB3, ASB4,
ATAD2, ATF1, ATF2, ATF3, ATF4, ATF6, ATF7IP, ATM, ATR, ATRNL1, AURKA, AXL, BAG3, BAIAP2, BARD1, BATF, BAZ1B, BCAR1, BCL10, BCL3, BCR, BHLHE41, BIN1, BIRC2, BIRC3,
BMI1, BRAF, BRAP, BRCA1, BRD10, BRD7, BRSK2, BSG, BSPRY, BTK, BTRC, BUB3, BZW2, CABYR, CAMK1D, CAMK2A, CAMK2B, CAMK2D, CAMK2G, CAMKK2, CAMSAP2, CAMSAP3, CAND1, CARD11, CARHSP1,
CASP1, CASP4, CASP8, CASP9, CBL, CBLB, CBLL1, CD19, CD2AP, CD3E, CD4, CD7, CD79A, CD79B, CDC25A, CDC25B, CDK1, CDK11B, CDK18, CDK2, CDK20, CDK4, CDK5, CDK7, CDK8,
CDK9, CEACAM1, CEBPA, CEBPB, CEBPD, CEBPE, CEBPG, CEBPZ, CENPA, CERT1, CFL1, CFLAR, CHD3, CHD4, CHEK1, CHEK2, CHKA, CHUK, CIAO1, CILK1, CIP2A, CIRBP, CLASP2, CLCA1, CLCA2,
CLTC, CLTCL1, CMIP, CMTR1, CNTN1, CNTN2, COPA, COPS2, COPS3, COPS4, CORO1C, CPSF7, CREB1, CREBBP, CREM, CRIP2, CRK, CRKL, CSE1L, CSF1R, CSK, CSNK1A1, CSNK2A1, CSNK2A2, CTNNB1,
CTNND1, CUL1, CUL2, CUL3, CUL4A, CUL4B, CUL7, CYTH2, CYTH3, DAB2IP, DAPK1, DARS1, DAXX, DAZAP1, DBN1, DBNL, DCAF1, DCC, DDB1, DDIT3, DDR1, DEDD, DEF6, DEPTOR, DGCR8,
DIAPH1, DMD, DMWD, DNAAF4, DNAJC13, DNM2, DNM3, DNMBP, DNMT3B, DNMT3L, DOCK2, DST, DUSP16, DUSP5, DUSP6, DUSP7, DUSP8, DUSP9, DVL2, DYNC1I1, DYRK1A, DYRK1B, E2F1, ECT2, EEF2K,
EGFR, EHMT2, EIF2AK2, EIF2B5, EIF2S1, EIF3A, EIF3B, EIF3C, EIF3E, EIF3I, EIF3L, EIF4B, EIF4G1, EIF4G3, EIF5A, EIPR1, ELAVL1, ELK1, ELK4, ENAH, EP300, EPAS1, EPB41L3, EPB41L5, EPHB2,
EPM2A, EPOR, EPS8, EPS8L1, EPS8L2, ERBB2, ERBB3, ERBIN, ERF, ERMAP, ESR1, ESR2, ESRRA, ETS1, ETS2, EWSR1, EZR, F3, FADD, FAS, FBLIM1, FBXW11, FBXW5, FBXW7, FBXW8,
FCGR2B, FCGR3A, FCRL3, FEM1B, FER, FERMT3, FES, FGFR1, FGR, FHL1, FHL2, FHL3, FHL5, FKBP4, FKBP5, FKBP8, FKBPL, FLI1, FLNA, FLNB, FLNC, FN1, FOS, FOSL1, FOXC1,
FOXD4L6, FOXO1, FOXO3, FOXO4, FRS2, FUS, FYB1, FYN, G3BP1, G3BP2, GAB1, GAB2, GABPB1, GATA1, GATA2, GATA4, GCN1, GHR, GIPC1, GIT2, GNB1, GNB2, GNB3, GNB4, GNB5,
GORASP2, GPS1, GRAP, GRB10, GRB14, GRB2, GRIP1, GRK2, GRK5, GSK3A, GSK3B, GTF2E1, GTF2E2, GTF2F1, GTF2F2, GTF2H1, GTF3C2, H1-2, H1-3, H1-5, H1-6, H2AC7, H2AX, H2BC11, H2BC12,
H3C1, H3C13, H4C16, HCK, HDAC6, HEATR1, HECW2, HERC1, HES1, HIF1A, HIP1, HIPK2, HIPK3, HLA-A, HLA-C, HMGB1, HNF4A, HNRNPA0, HNRNPA1, HNRNPA1L2, HNRNPA2B1, HNRNPA3, HNRNPAB, HNRNPC, HNRNPD,
HNRNPF, HNRNPH1, HNRNPH3, HNRNPL, HNRNPM, HNRNPR, HOMER3, HSF1, HSF2, HSF4, HSPBP1, HTT, HUWE1, ICAM1, IFIT1, IFIT2, IFIT3, IFNAR1, IGF1R, IGF2BP1, IGSF21, IGSF8, IKBKB, IKBKE, IL3RA,
IL4R, ILK, ING1, INPPL1, INSR, IPO5, IQGAP1, IQGAP2, IRAK1, IRF1, IRF3, IRF5, IRF7, IRS1, IRS2, ISL1, ITGAD, ITGB1, ITGB3, ITGB4, ITGB5, ITGB6, ITGB7, ITSN1, ITSN2,
JAK1, JAK2, JAK3, JAM2, JUN, JUNB, JUND, JUP, KARS1, KAT2A, KAT2B, KAT6A, KCNH2, KCNJ2, KDM1A, KDM2A, KDM4B, KDM5A, KDM5B, KDM6A, KDM6B, KIF1A, KIT, KMT2D, KPNA2,
KPNB1, KRIT1, KSR1, KSR2, L1CAM, LASP1, LATS1, LATS2, LCK, LCP2, LEF1, LIFR, LIG4, LIMS1, LIN28B, LMO4, LPP, LRPPRC, LRRK1, LRRK2, LRSAM1, LYL1, LYN, MACF1, MAFA,
MAFB, MAFF, MAGI1, MALT1, MAP2K1, MAP2K2, MAP2K4, MAP2K5, MAP3K1, MAP3K10, MAP3K11, MAP3K14, MAP3K2, MAP3K3, MAP3K5, MAP3K7, MAP4K1, MAP4K4, MAPK1, MAPK12, MAPK13, MAPK14, MAPK3, MAPK6, MAPK7,
MAPK8, MAPK9, MAPKAPK2, MAPKAPK3, MAPKAPK5, MAPRE1, MARK2, MARK3, MARK4, MASTL, MATR3, MAX, MCF2, MCM2, MCM3AP, MCM4, MCM5, MCM6, MCM7, MCRS1, MDC1, MED16, MEF2A, MEF2C, MEF2D,
MELK, MET, METAP2, MIB1, MICAL1, MITF, MKI67, MKNK1, MKNK2, MLST8, MLX, MMS19, MNAT1, MOS, MPDZ, MPP1, MSI2, MSN, MST1R, MTF2, MTOR, MTPN, MXD1, MYBBP1A, MYC,
MYCL, MYCN, MYLK2, MYO7A, MYOD1, MYOG, MYOT, NAA15, NAPA, NCAM1, NCAN, NCBP1, NCK1, NCK2, NCOA1, NCOA2, NCOA3, NEB, NEBL, NEDD4, NEDD4L, NEDD9, NEK1, NEK2, NF2,
NFAM1, NFATC3, NFE2L1, NFE2L2, NFKB1, NFKB2, NFKBIA, NFKBIB, NFX1, NFYB, NFYC, NGFR, NHLRC1, NLRP1, NLRP12, NOL3, NONO, NOS1, NOSTRIN, NOTCH1, NOTCH2, NOTCH3, NOXA1, NPHP1, NR0B1,
NR0B2, NR1H2, NR1H3, NR1H4, NR1I2, NR2C1, NR2C2, NR2F1, NR2F2, NR2F6, NR3C1, NR3C2, NR4A1, NR4A2, NR4A3, NR5A1, NR5A2, NRBP1, NSD1, NSMAF, NTRK1, NTRK3, NUAK1, NUCLEOLIN, NUMB,
OGT, OSTF1, PA2G4, PABPC1, PABPC5, PABPN1, PACSIN1, PACSIN3, PAK1, PAK2, PAK6, PAN2, PASK, PAX3, PAX6, PDCD4, PDLIM1, PDPK1, PEA15, PECAM1, PGR, PHIP, PHKG2, PHLDB2, PHLPP1,
PI4KA, PIAS3, PIAS4, PICK1, PIK3CA, PIK3CB, PIK3R1, PIK3R2, PIK3R3, PIM1, PIM2, PIN1, PIR, PJA2, PKP2, PLCG1, PLD2, PLEC, PLEKHF2, PLK1, PLK3, PLXND1, PML, POLR2H, POT1,
PPARA, PPARD, PPARG, PPARGC1A, PPID, PPP1R12A, PPP1R3A, PPP1R9B, PPP2R1A, PPP2R2A, PPP2R2D, PPP2R5B, PPP2R5C, PPP2R5D, PPP5C, PREX1, PREX2, PRKAA1, PRKAA2, PRKACA, PRKACB, PRKAR1A, PRKAR1B, PRKAR2A, PRKCA,
PRKCB, PRKCD, PRKCE, PRKCG, PRKCI, PRKCQ, PRKCZ, PRKDC, PRKG1, PRKX, PRMT2, PRP4K, PRPF40A, PRPF6, PSMC3IP, PSMD1, PSMD11, PSMD2, PSMD3, PSMD4, PTBP1, PTK2, PTK2B, PTPN11, PTPN13,
PTPN14, PTPN3, PTPN6, PTPRB, PTPRF, PTPRU, PXN, PYCARD, RACK1, RAE1, RAF1, RAI1, RALY, RANBP1, RAPH1, RARA, RARB, RARG, RASA1, RASAL2, RAVER1, RBBP4, RBBP5, RBBP6, RBBP7,
RBCK1, RBFOX2, RBM14, RBM23, RBM28, RBM39, RBM4, RBM6, RBMX, RBMXL2, RBPJ, RBX1, RDX, REL, RELA, RELB, RET, RFX3, RFX4, RFX6, RGS3, RGS7, RICTOR, RIF1, RIPK3,
RLIM, RNF111, RNF14, RNF141, RNF181, RNF2, RNF31, RNF7, ROBO2, ROCK1, ROCK2, RORA, RPA1, RPA2, RPA3, RPH3AL, RPL23A, RPL8, RPS11, RPS23, RPS24, RPS28, RPS6KA1, RPS6KA2, RPS6KA3,
RPS6KA4, RPS6KA5, RPS6KA6, RPS6KB1, RPS6KB2, RPTOR, RRP12, RXRA, RXRB, RXRG, RYK, SAFB, SAFB2, SBF2, SCRIB, SCYL1, SCYL2, SDCBP, SEC31A, SEC31B, SEC62, SENP3, SENP5, SETD2, SF3B1,
SF3B6, SFPQ, SGK1, SGK3, SGTA, SH2B3, SH2D1A, SH2D2A, SH2D3C, SH2D4A, SH3BP2, SH3KBP1, SH3PXD2A, SHANK3, SHB, SHC1, SIGLEC10, SIK2, SIM2, SLA, SLA2, SLAMF6, SLC9A1, SMAD1, SMAD2,
SMAD3, SMAD4, SMAD5, SMAD7, SMARCA2, SMARCA4, SMARCC1, SMARCC2, SMARCE1, SMU1, SMURF1, SMURF2, SMYD2, SNCAIP, SNRNP70, SNX18, SNX9, SOCS1, SORBS1, SORBS3, SOS1, SOS2, SOX2, SOX5, SOX9,
SPI1, SPTA1, SPTAN1, SPTBN1, SPTBN4, SRC, SREBF1, SREBF2, SREK1, SRF, SRPK1, SRPK2, SRSF1, SRSF2, SRSF3, SRSF5, SRSF6, SRSF7, SRSF9, SSB, SSRP1, ST13, ST7, STAT1, STAT3,
STAT5A, STAT5B, STAT6, STIP1, STK11, STK38, STRAP, STRN, STUB1, STYK1, SUGT1, SUPT6H, SYK, SYNCRIP, SYNE2, SYNPO2, TAF1, TAF11, TAF2, TAF4, TAF9, TAGLN2, TAL1, TARDBP, TBK1,
TBL1XR1, TBL2, TBP, TCF20, TCF3, TCF4, TES, TFE3, TFEB, TFEC, TGFBR1, THRA, THRB, TIA1, TIAL1, TJP1, TLE1, TLK2, TLN1, TLN2, TNFRSF1A, TNFRSF25, TNIK, TNKS2, TOMM34,
TOMM70, TONSL, TOX4, TRADD, TRAF2, TRAF3, TRAF6, TRIB1, TRIB3, TRIM21, TRIM22, TRIM24, TRIM25, TRIM28, TRIM29, TRIM33, TRIM55, TRIM59, TRIM63, TRIM8, TRIM9, TRIO, TRIP12, TRIP6, TRRAP,
TSC2, TSSK4, TTI1, TTK, TTN, TYK2, U2AF2, U2SURP, UBQLN1, UBR1, UBTF, ULK1, UNC45A, UNC5A, UNC5B, UPF3A, USF1, USF2, USP16, USP45, USP49, USP9X, VASP, VAV1, VAV3,
VCAM1, VDR, WAS, WASL, WDCP, WDFY3, WDR18, WDR36, WDR5, WDR83, WIPI1, WNK1, WWP1, WWP2, XBP1, XIAP, XPO1, XPO5, XPO6, XRCC5, YAP1, YARS1, YBX1, YBX2, YBX3,
YES1, ZAP70, ZCCHC17, ZFYVE9, ZYX
